Organism: Caenorhabditis elegans
Source: Gene Ontology annotations
Aspect: biological process
Evidence codes: IEA electronic annotation

Genes annotated directly (2):
- yars-1 (Tyrosine--tRNA ligase): involved in, IEA
- yars-2 (Tyrosine--tRNA ligase): involved in, IEA

GO term: tyrosyl-tRNA aminoacylation
The process of coupling tyrosine to tyrosyl-tRNA, catalyzed by tyrosyl-tRNA synthetase. The tyrosyl-tRNA synthetase is a class-I synthetase. The activated amino acid is transferred to the 2'-OH group of a tyrosine-accetping tRNA. The 2'-O-aminoacyl-tRNA will ultimately migrate to the 3' position via transesterification.
Identifier: GO:0006437
Parent terms: is a tRNA aminoacylation for protein translation
Child terms with annotated genes: mitochondrial tyrosyl-tRNA aminoacylation (1)
